# LUC7L

Organism: Homo sapiens
Source: Enrichr library BioPlex 2017
Set type: proteins that physically interact with the named protein or belong to its complex
Resource: http://bioplex.hms.harvard.edu/

Genes (59):
- ACIN1 (apoptotic chromatin condensation inducer 1)
- BCLAF1 (BCL2 associated transcription factor 1)
- C1QBP (complement C1q binding protein)
- CASC3 (CASC3 exon junction complex subunit)
- CHCHD10 (coiled-coil-helix-coiled-coil-helix domain containing 10)
- CHCHD2P9 (coiled-coil-helix-coiled-coil-helix domain containing 2 pseudogene 9)
- CLASRP (CLK4 associating serine/arginine rich protein)
- CLK2 (CDC like kinase 2)
- CLK3 (CDC like kinase 3)
- CMAS (cytidine monophosphate N-acetylneuraminic acid synthetase)
- CSNK2A1 (casein kinase 2 alpha 1)
- CSNK2A2 (casein kinase 2 alpha 2)
- DDX50 (DExD-box helicase 50)
- EAF1 (ELL associated factor 1)
- FTL (ferritin light chain)
- GPATCH8 (G-patch domain containing 8)
- IBA57 (iron-sulfur cluster assembly factor IBA57)
- JMJD6 (jumonji domain containing 6, arginine demethylase and lysine hydroxylase)
- LARP1 (La ribonucleoprotein 1, translational regulator)
- LBR (lamin B receptor)
- LSM14B (LSM family member 14B)
- LUC7L2 (LUC7 like 2, pre-mRNA splicing factor)
- MEPCE (methylphosphate capping enzyme)
- MKRN1 (makorin ring finger protein 1)
- MRM3 (mitochondrial rRNA methyltransferase 3)
- MRPL35 (mitochondrial ribosomal protein L35)
- MRPL52 (mitochondrial ribosomal protein L52)
- MRS2 (magnesium transporter MRS2)
- NCBP1 (nuclear cap binding protein subunit 1)
- NFKBIL1 (NFKB inhibitor like 1)
- NKTR (natural killer cell triggering receptor)
- NRDC (nardilysin convertase)
- PHF10 (PHD finger protein 10)
- PNN (pinin, desmosome associated protein)
- PPIG (peptidylprolyl isomerase G)
- PRPF38B (pre-mRNA processing factor 38B)
- PRPF40A (pre-mRNA processing factor 40A)
- PRRC2A (proline rich coiled-coil 2A)
- PSME3 (proteasome activator subunit 3)
- RBM23 (RNA binding motif protein 23)
- RBM27 (RNA binding motif protein 27)
- RBM7 (RNA binding motif protein 7)
- RNASEH1 (ribonuclease H1)
- RNPS1 (RNA binding protein with serine rich domain 1)
- SCAF4 (SR-related CTD associated factor 4)
- SRPK1 (SRSF protein kinase 1)
- SRPK2 (SRSF protein kinase 2)
- SRRM2 (serine/arginine repetitive matrix 2)
- SRRT (serrate, RNA effector molecule)
- SRSF1 (serine and arginine rich splicing factor 1)
- SRSF10 (serine and arginine rich splicing factor 10)
- SRSF8 (serine and arginine rich splicing factor 8)
- TNPO3 (transportin 3)
- TRA2A (transformer 2 alpha homolog)
- UBE2O (ubiquitin conjugating enzyme E2 O)
- ZC3H14 (zinc finger CCCH-type containing 14)
- ZC3H18 (zinc finger CCCH-type containing 18)
- ZFP91 (ZFP91 zinc finger protein, atypical E3 ubiquitin ligase)
- ZRANB2 (zinc finger RANBP2-type containing 2)
